Disease: molluscum contagiosum
Species: Mus musculus
Database: Alliance of Genome Resources disease annotations
Description: A viral infectious disease that results in infection located in skin, has material basis in Molluscum contagiosum virus (Molluscipoxvirus molluscum), which is transmitted by contact with the skin, and transmitted by fomites. The infection has symptom lesions which are flesh-colored with a pit in the center.
Identifier: DOID:8867
Parent terms: is a milker's nodule; is a Viral Skin Diseases
Evidence codes: IEA electronic annotation

Associated genes (1):
- Tlr2 (toll-like receptor 2): marker via orthology, IEA based on TLR2 (Hsa)
